Organism: Homo sapiens
Source: ChEA3 tissue library, retina
Content: genes co-expressed with the factor in samples of this tissue

Co-expressed genes (300):
ZNF691, SMUG1, USP21, SPRN, DXO, ZBTB9, PPOX, PMS2P1, BCS1L, VPS72, ALX3, WDR91, AP4M1, TMEM39B, ZBTB48, SLC35E2B, AAAS, RBM22, EIF2B5, RSPH9, ATXN7L2, RPL32, CHST10, TMEM216, WDR6,
POLR2G, CCDC167, DALRD3, METAP1D, RP4-740C4.5, SPOUT1, ASTE1, FAM241B, GALT, DMAP1, THYN1, FAHD2B, AC068134.10, TMEM69, SLC37A4, ACRBP, ZNF202, POMT1, APEX1, WASH2P, RPL37A, AGER, RBM4, NPRL2, AC093838.4,
WASH6P, GNPAT, HARS2, EIF3H, RNF44, CYB561D1, ELP6, POP5, ARMH1, TTC4, VPS52, UBIAD1, ZC3HC1, INTS15, COMMD9, TMEM258, EEF1G, TMEM254, PYGO2, ALKBH2, ZBTB5, ING4, FAM27B, ZNF783, COQ4,
ZNF517, RPS8, RP11-488L18.3, CASP9, ZNF32, RPL30, UBQLN4, RPL11, AGAP6, ZSCAN21, SETDB1, RP11-453E17.3, AC008810.1, AL135745.1, ZNF3, APOM, BRF2, ZFP69, RP11-949J7.8, IL11RA, NFRKB, WASHC1, RP11-574K11.31, NIT1, AK3P3,
SMYD5, FCF1P2, SEMA4G, RPL5, RPL24, RP5-966M1.6, ANKRD16, DYNLT2B, CUZD1, NUDT17, ASPRV1, DIABLO, ERCC3, UQCC6, CRIP3, HADH, SNRPG, TMEM81, CZIB, SMARCD1, ADAM1B, TMEM218, RPS12, NFYC, PEX11B,
GLYCTK, MAPK15, MPRIPP1, ENOX1, CPSF7, PRPF40B, RCE1, HYLS1, RPL22, CREB3L4, RPL7A, RBM14, RP4-657E11.10, RPL7, PXMP2, RPP21, ARHGEF19, MUTYH, MSTO2P, RP11-488L18.6, IFT122, ZNF239, MAGOH, MED20, ZKSCAN4,
RPSAP41, RP11-79D8.2, PRSS50, TAS2R5, MAML1, POLR1C, RXRB, TOR2A, FHIP1B, MARCKSL1, RP11-611L7.2, VPS28, SF1, TTC31, CNKSR1, RPS23, BCL9, SS18L2, TEKT2, FAM229A, LSM2, UBE2E3, SMIM20, RP11-108M9.5, AGAP5,
TATDN2, HENMT1, NDUFS3, ADPRS, TMEM42, ZNF2, SPATA24, RP3-382I10.3, HNRNPA1L2, METTL25B, LETMD1, WHR1, ZFAND2B, MTERF3, AL590235.1, DPH7, CYP4F25P, RBM4B, CYP2R1, ATP5MC2, SPCS2, RPL10A, GFOD3P, TMEM198B, CLK2,
ZNF384, MSH5-SAPCD1, RPS13, HMGB1P35, GPATCH3, FOXRED1, RPS27A, RP11-278C7.1, RP11-281O15.7, RBIS, AGAP4, INTS12, RP11-168A11.4, HDHD3, RP11-562I5.1, ABCA11P, BAP1, TMEM80, ZBTB39, MRM2, MAD2L2, TMPRSS11CP, CICP27, GPX7, TRIM45,
HMCES, CCDC74B, RALGDS, ACTL6A, DUSP28, ZDHHC11, DTX4, RP4-635E18.9, LDAH, POLR1H, DELE1, RP4-665N4.4, ENO4, ACTR8, C2orf76, PSMB7, COPZ1, ZNF618, ZNF322, VARS2, NRARP, MINDY4, INTS11, DGUOK, RPL35A,
PUS3, APBB3, HCN3, NARS2, TAS2R6P, PRUNE1, EIF3EP1, NTAQ1, ODF2, BUD13, AC240274.1, RNASEH2C, PFDN5, CFAP100, GPHRB, F7, RPS3A, MAP6D1, RARS2, CNIH2, KDM4A, RP11-974F13.1, TMEM177, RNF5, RP4-682C21.2,
DYNLL1, FGF8, RPL34, CFAP90, GSTA4, ZNF740, OR7E28P, THNSL1, MEAF6, RP11-15K19.2, RING1, STRIP1, YAE1, CHTOP, PDCL3P4, ING3, ZBTB12, HDAC3, METTL18, RP11-572P18.1, PPIH, ARL9, POU5F1P6, RBP1, NKD2

Transcription factor: ZNF212 (zinc finger protein 212)
